nucleolar chromatin
Drosophila melanogaster, Gene Ontology annotations

The portion of nuclear chromatin associated with the nucleolus; includes the DNA encoding the ribosomal RNA.

Identifier: GO:0030874
Parent terms: is a chromatin; part of nuclear chromosome; part of nucleolus
Aspect: cellular component
Evidence codes: IDA direct assay

Genes annotated directly (1):
- Top1 (Topoisomerase 1): located in, IDA PMID:34544118
